# compound eye photoreceptor cell differentiation (GO:0001751)

Organism: Drosophila melanogaster
Source: FlyEnrichr library GO Biological Process GeneRIF Predicted zscore
Set type: genes predicted for the term from their co-expression with genes already linked to it

Genes (116):
exd, wg, heph, ey, fng, sinu, Nrx-IV, Delta, dally, jing, B-H2, Toll-7, wit, B-H1, pyd, numb, Inx2, Wnt5, PlexB, nkd, Ser, hbs, Dad, vari, psq,
Hsp27, AGO1, br, salm, Fas3, ewg, fw, Egfr, sas, ss, kkv, dac, ed, pk, tnc, shg, Ance, sdk, Gli, fz, EcR, Ptp10D, eyg, drl, ec,
lbl, mth, Sxl, noc, 18w, ds, Pkn, chn, fz2, dlp, Eph, klar, Cirl, Dll, rst, TBPH, fj, eya, toy, wnd, ci, Ephrin, gl, ft, Dfd,
Sema2b, hh, emc, Nrg, Psi, N, sano, Inx3, PKD, ihog, knk, trn, uif, Dlish, ths, tkv, stan, en, bowl, so, Pcf11, E(spl)m8-HLH, Tollo, gogo, esn,
grh, Cad99C, gukh, ogre, mirr, sn, Act5C, ab, hth, shf, crb, Tnks, rols, CtBP, ato, Cad96Ca
